# ABalpaaapap

Organism: Caenorhabditis elegans
Source: Alliance of Genome Resources curated wild-type expression

embryonic cell

Genes expressed here (2):
- egl-18 (Putative transcription factor egl-18): (Nematoda Life Stage, in situ reporter) PMID:11532911
- elt-6 (Transcription factor elt-6): (Nematoda Life Stage, in situ reporter) PMID:11532911

Identifier: WBbt:0006471
Parent terms: is a apoptotic cell; is a embryonic cell
